GNF-PF-3037
Homo sapiens, Probes & Drugs

Targets (13):
- KDM4E (lysine demethylase 4E): biochemical pActivity 4.45
- PTK2B (protein tyrosine kinase 2 beta): biochemical pActivity 5.4
- ESR2 (estrogen receptor 2): biochemical pActivity 5.58
- MAPT (microtubule associated protein tau): biochemical pActivity 5.0
- SMN1 (survival of motor neuron 1, telomeric): biochemical pActivity 5.0
- POLB (DNA polymerase beta): biochemical pActivity 5.0
- NR2E3 (nuclear receptor subfamily 2 group E member 3): biochemical pActivity 5.03
- RORC (RAR related orphan receptor C): biochemical pActivity 4.78
- RECQL (RecQ like helicase): biochemical pActivity 4.9
- ALDH1A1 (aldehyde dehydrogenase 1 family member A1): biochemical pActivity 4.4
- HPGD (15-hydroxyprostaglandin dehydrogenase): biochemical pActivity 4.85
- KMT2A (lysine methyltransferase 2A): biochemical pActivity 5.25
- APAF1 (apoptotic peptidase activating factor 1): biochemical pActivity 5.08
